Organism: Homo sapiens
Source: Rat Genome Database disease ontology annotations
Evidence codes: IEP expression pattern; ISO sequence orthology

Genes annotated directly (5):
- CAT (catalase): susceptibility, ISO PMID:23096233
- F11R (F11 receptor): ISO PMID:17420334
- NOS1 (nitric oxide synthase 1): ISO PMID:23172925
- PLN (phospholamban): ISO PMID:22252398
- RBP4 (retinol binding protein 4): IEP PMID:28639612

Disease: Prehypertension
Blood pressure levels that are between normotension and hypertension. Individuals with prehypertension are at a higher risk for developing cardiovascular diseases. Generally, prehypertension is defined as SYSTOLIC PRESSURE of 131-139 mm Hg and/or DIASTOLIC PRESSURE of 81-89 when the optimal is 120/80 mm Hg. For diabetics and other metabolism diseases the prehypertension is around 110-129/70-79 mm Hg.
Identifier: DOID:9000564
Synonyms: Pre Hypertension; Pre-Hypertensions; Prehypertensions
Parent terms: is a artery disease
